Relations of Homo sapiens STK31 in MSigDB transcription factor motif sets, through Pathway Commons

STK31 has its expression controlled by GFI1; MYC; NFIL3; NRF1.